Organism: Homo sapiens
Source: ChEA3 tissue library, lymphatic
Content: genes co-expressed with the factor in samples of this tissue

Co-expressed genes (300):
FTH1P5 CEACAM7 CEACAM5 CEACAM6 FOXR1 SERPINB3 LYZL1 TSPAN1 LYPD2 CAPN13 MUC4 AQP5 ERBB2 PLEKHS1 SLPI GJB3 GPRC5A BPIFA1 BASP1P1 SCGB1A1 WFDC2 GRB7 IGFL1P1 LCN2 PGAP3
PI3 RAB25 SERPINB4 S100A2 MIEN1 SCEL CXCL17 CIMIP1 GMNC APOL1 NUS1P2 SLC6A14 PPP1R1B RP11-191A15.1 KRT4 GCNT3 PDZK1IP1 TMPRSS4 SMIM22 CPA6 HS6ST3 DNM1P34 AC098592.7 AC006262.11 SH3RF2
MUC16 UPK2 PLA2G3 BCL2L1 MYO5B SLC44A4 KLHDC7B HM13 KRT19 PCDHA11 PIGR AGR3 CYP2S1 SERPINB11 SERPINB5 RP11-312A15.1 CTB-95D12.1 CLDN10 GJB5 ABCA12 RP3-389A20.5 MUC20 ST6GALNAC1 PROM1 PCDHAC1
CTD-2571E19.3 VTCN1 RSPO4 PCDHAC2 EPS8L1 RCC2P6 PCDHB8 TRIM29 AOC1 MUC1 HDAC1P2 RP11-424M22.1 LAMB3 GPR20 LYPD3 GCNT1P3 LRP2 PAK6 RP11-306K13.1 REM1 GGT6 RAPGEFL1 ABCA13 KRT23 RP11-48O20.5
DLX3 PIK3R3 MCIDAS RP5-926E3.1 STARD3 CTAGE3P CDH12 SIX1 NLRP2 PRR15 SALL4P7 SULT2B1 STK35 HDAC1P1 MALL RP11-507K12.1 MSLN CRHR1 A2ML1 OR11L1 PRSS22 KLF5 RARRES1 CP PGLYRP4
PLS1 AC135999.2 ADGRF1 WNT7B NCCRP1 ATP6V0A4 ARHGAP32 SIX4 FTH1P16 AC069513.1 LDLRAD1 FGFBP1 PCDHGC4 KCTD14 XDH RP11-129G17.2 FAT2 RP11-303G3.9 CALB1 B3GNT3 ACKR2 FTH1 SH2D4A PROM2 NHS
MTCO1P12 ATP7B FUT3 FAM3B CMYA5 MISP SGPP2 KLK5 IFI27 SLCO1B7 PTPRU C6orf132 APOL2 FGFR2 ELF3 YBX1P7 KLK8 L1CAM PCDH20 GAPDHP49 NXPH4 HMGB1P23 AGR2 RSPH1 KRT8P9
PCDHB6 ALDH3B2 AC005033.6 KRT12 CLIC6 SLC25A47P1 RP11-428P16.2 C19orf33 SLC9A2 RP11-539E17.3 SLC34A2 ST14 LHFPL7 GNAS CHST6 SLC5A1 NATP KRT80 CLINT1 CFTR TMEM97P2 ZNF280A RP11-343B22.2 PPL ATP6V1B1
MED6P1 EPCAM HOXB6 PUM1 TRIM2 RP11-81M19.3 RP11-719K4.3 ERMP1 PIGT SPINT1 HOXB5 SLC4A11 C1orf226 NPTXR BPIFB1 FER1L6 ZNF750 KCNS1 AC021876.4 RP11-757F18.3 KRT18 STRA6 NCEH1 NHSL3 TFG
EPHB3 SEMA4B RAI1 TNFRSF21 HYOU1 KIAA1671 LDLR RP11-63A23.2 RP11-71H17.1 INAVA AC013410.2 SLITRK6 NPM1P13 B4GALT5 RP11-431K24.2 RPN1 SERTAD4 MTCO2P12 PERP CSTB CTD-2266L18.1 JUP PRAME TFAP2C CMAHP
ATP2A2 HID1 RPS24P14 RHPN2 HS6ST2 PCDH1 SUSD4 CDC50B CTB-56J15.1 DTX4 RP13-619I2.2 TLCD3A CLDN3 PAX8 GAL3ST2 PORCN SLC28A3 RP11-639F1.2 C6orf118 CCDC70 LRRN1 PDIA3 RP5-890O15.3 BNIP3P23 SLC7A1
SCGB2A1 C1QL2 CCNO KIF13B HOXA11 PLCE1 MTUS1 SALL4 TDRD9 MAL2 RHBDL2 DUOXA1 CRYGC MYH14 GRHL3 RP4-612C19.2 ZFHX4 ARHGAP8 TMC4 CELSR1 ATP11A TACSTD2 LINC03040 RP11-530N7.2 RP11-293G6__B.8

Transcription factor: HOXB9 (homeobox B9)
